Organism: Schizosaccharomyces pombe
Source: PomBase single-locus phenotype annotations

Genes whose perturbation gives this phenotype (15):
- ago1 (argonaute): ago1-F276A (amino_acid_mutation, Not assayed or wild type, reporter gene assay) PMID:17310250
- ccr4 (CCR4-Not complex subunit Ccr4): ccr4delta (deletion, reporter gene assay) PMID:37279920; ccr4delta (deletion, quantitative PCR) PMID:37279920
- clr4 (histone lysine H3-K9 methyltransferase (Suv39) Clr4): clr4delta (deletion, reporter gene assay) PMID:21892171
- epe1 (Jmjc domain-containing protein Epe1): epe1delta (deletion, Chromatin immunoprecipitation experiment) PMID:26518661
- hht3 (histone H3 h3.3): hht3-K9M,K14R (amino_acid_mutation, Not assayed or wild type, reporter gene assay) PMID:34010645
- leo1 (RNA polymerase II-associated Paf1 complex protein Leo1): leo1::Hermes (disruption, Not assayed or wild type, Chromatin immunoprecipitation experiment) PMID:26518661
- mlo3 (RNA-binding protein Mlo3): mlo3delta (deletion, reporter gene assay) PMID:21892171
- mot2 (CCR4-Not complex subunit Mot2): mot2delta (deletion, quantitative PCR) PMID:37279920
- nht1 (Ino80 complex HMG box subunit Nht1): nht1delta (deletion, reporter gene assay) PMID:33378674
- not2 (CCR4-Not complex subunit Not2): not2delta (deletion, quantitative PCR) PMID:37279920; not2delta (deletion, reporter gene assay) PMID:37279920
- not3 (CCR4-Not complex subunit Not3/5): not3delta (deletion, reporter gene assay) PMID:37279920; not3delta (deletion, quantitative PCR) PMID:37279920
- pmt3 (small ubiquitin-like modifier pmt3): pmt3-KallR (amino_acid_mutation, Not assayed or wild type, reporter gene assay) PMID:41330900
- rcd1 (CCR4-NOT complex subunit Rcd1): rcd1delta (deletion, reporter gene assay) PMID:37279920; rcd1delta (deletion, quantitative PCR) PMID:37279920
- SPOM_SPAC1071.09C (putative DNAJC9 family protein): djc9delta (deletion, reporter gene assay) PMID:39878217
- tfs1 (transcription elongation factor Tfs1): tfs1delta (deletion, reporter gene assay) PMID:21892171

Phenotype: normal chromatin silencing at centromere otr1R
A transcription regulation phenotype observed in the vegetative growth phase of the life cycle in which chromatin silencing at the right outer repeat region (otr1R) of the centromere is normal (i.e. indistinguishable from wild type).
Identifier: FYPO:0006992
Synonyms: normal centromere outer repeat region chromatin silencing at otr1R; normal chromatin silencing at centromere otr1R during vegetative growth; normal chromatin silencing at centromere otr1R region; normal chromatin silencing at centromeric otr1R; normal heterochromatic silencing at centromere otr1R; normal heterochromatin silencing at centromere otr1R
Parent terms: is a normal chromatin silencing at centromere outer repeat
